oligodendrocyte development
Xenopus tropicalis, Gene Ontology annotations

The process aimed at the progression of an oligodendrocyte over time, from initial commitment of the cell to a specific fate, to the fully functional differentiated cell. An oligodendrocyte is a type of glial cell involved in myelinating the axons in the central nervous system.

Identifier: GO:0014003
Synonyms: oligodendrocyte cell development
Parent terms: is a glial cell development; part of oligodendrocyte differentiation
Child terms with annotated genes: central nervous system myelination (5)
Aspect: biological process
Evidence codes: ISS sequence or structural similarity

Genes annotated directly (1):
- sox10 (SRY-box 10): acts upstream of or within, ISS

Further genes annotated to more specific terms (4):
- plp1 (proteolipid protein 1)
- myrf (myelin regulatory factor)
- gpm6b (glycoprotein M6B)
- tenm4 (teneurin transmembrane protein 4)
